Organism: Homo sapiens
Source: Harmonizome dataset GO Biological Process Annotations 2023
Set type: biological process
Association: gene-biological process associations from curated gene annotations
Measurement: association by literature curation

Genes (11):
EXOSC9, WDR82, EXOSC4, EXOSC5, DXO, ZC3H4, EXOSC6, EXOSC7, EXOSC10, XRN1, EXOSC8

Gene set: nuclear RNA surveillance
The set of processes involved in identifying and degrading defective or aberrant RNAs within the nucleus. (Gene Ontology, GO_0071027)
Link: http://amigo.geneontology.org/amigo/term/GO_0071027
